Organism: Homo sapiens
Source: Orphanet rare diseases and associated genes

Associated genes (1):
- VPS11 (VPS11 core subunit of CORVET and HOPS complexes): disease-causing germline mutation(s) (loss of function), PMID:26307567

Disease: VPS11-related autosomal recessive hypomyelinating leukodystrophy
A rare genetic leukodystrophy identified in families of Ashkenazi Jewish descent, characterized by infancy onset of severe global developmental delay with very limited or absent speech and sometimes complete absence of motor development, hypotonia, spasticity, and acquired microcephaly. Seizures, hearing loss, visual impairment, and autonomic dysfunction have also been described. Brain imaging shows delayed myelination and other white matter abnormalities.
Identifier: ORPHA:466934
Parent terms: is a Leukodystrophy; is a Rare syndromic intellectual disability without multiple congenital anomalies/dysmorphic syndrome
